cystathioninuria
Rattus norvegicus, Rat Genome Database disease ontology annotations

An amino acid metabolic disorder that is characterized by elevated plasma and urinary cystathionine levels that has material basis in autosomal recessive inheritance of homozygous or compound heterozygous mutation in the gene encoding cystathionine gamma-lyase (CTH) on chromosome 1p31.

Identifier: DOID:0090142
Synonyms: cystathionase deficiency; cystathione gamma-lyase deficiency syndrome; gamma-cystathionase deficiency
Parent terms: is a autosomal recessive disease; is a amino acid metabolic disorder; is a hyperhomocysteinemia
Evidence codes: ISO sequence orthology; ISS sequence or structural similarity

Genes annotated directly (1):
- Cth (cystathionine gamma-lyase): ISO from CTD; ISO from OMIM; ISO from ClinVar PMID:12574942; 1 more
